autosomal recessive nonsyndromic deafness 18B
Drosophila melanogaster, Alliance of Genome Resources disease annotations

An autosomal recessive nonsyndromic deafness that has material basis in mutation in the OTOG gene on chromosome 11p15.

Identifier: DOID:0110474
Synonyms: autosomal recessive deafness 18B; AUTOSOMAL RECESSIVE NONSYNDROMIC HEARING LOSS 18B; DFNB18B; OTOG-RELATED CONDITION; OTOG-RELATED DISORDERS
Parent terms: is a autosomal recessive nonsyndromic deafness; is a Autosomal Recessive Nonsyndromic Deafness 18
Evidence codes: IEA electronic annotation

Associated genes (1):
- Hml (Hemolectin): implicated via orthology, IEA based on Otog (Mmu)
